Organism: Homo sapiens
Source: Enrichr library Rare Diseases GeneRIF ARCHS4 Predictions
Set type: genes associated with a disease
Resource: https://www.ncbi.nlm.nih.gov/gene/about-generif

Genes (200):
TRRAP INPPL1 TNPO2 MCM3AP CARM1 KIF1C PKM PRKDC TOMM20 CLTC TRIM28 NACC1 MPRIP CKAP5 CANX PTBP1 GANAB DYNLL2 PRPF19 CAPNS1 HIRA ATN1 TRAF7 YBX1 TBC1D9B
DVL1 LMNB2 APP LMNB1 SND1 NOMO2 GCN1 USP19 SLC27A4 NFE2L1 PRPF8 CHERP SORT1 GPR107 CALR SREBF2 ANKRD52 HTT SPTAN1 SCRIB GBF1 BAG6 AARS1 HDGF TAF15
STIP1 NUP205 UBE3C PEX5 FKBP4 HSPA9 NUP153 HYOU1 ARFGEF2 CLPTM1 KLC2 NOMO1 NPLOC4 ZDHHC5 SLC41A1 INTS1 SCAF1 AKT1 SEC16A YWHAG DLST KPNB1 GLYR1 ABL1 NEURL4
SEC61A1 SBF1 INCENP ATP2A2 SMG5 ARCN1 UBA1 CDK16 NCAPD2 UBFD1 UBP1 ICMT PSMD3 EIF4H BSG ARHGAP35 APH1A MYBBP1A ATP1A1 MAP4 PRRC2B CENPB FAM120A SZRD1 SSRP1
HCFC1 ZFP91 GTF3C1 HNRNPL CERS2 LRRC59 SENP3 TM9SF3 VARS1 DDB1 KDM5C CMTM4 NOP9 IARS2 ILRUN HNRNPU PPP3R1 MTPN OGDH WNK1 CCAR2 OSBP KDM3B HNRNPUL1 MAZ
KIFC1 ETF1 ZNF768 IPO7 ZNF664 STRN4 CTNNA1 FAM168B LSM14B BLTP2 PRKCSH EIF4B RAD23B REPIN1 FBXL19 U2AF2 SPTBN1 LONP1 SURF4 BTBD1 DYNC1H1 HUWE1 CNOT1 ATXN7L3 SLC4A2
RAB5B LARP1 NCKAP1 DAG1 RNF40 FUBP3 USP5 ECPAS TRIP12 ACTN4 CHD4 PTPA AP2B1 SUPT6H NELFB ARF3 EEF2 ZC3H7B PRRC2A MLEC SNRNP200 SLC39A7 ADIPOR2 KHSRP UPF1
UBTF HDLBP CDC42BPB MFN2 GNB1 EIF4G1 SMARCD2 LRPPRC ACLY MGAT4B PTPN11 AP3D1 CCDC47 ESRRA RANGAP1 UBR4 TAOK2 UBQLN1 DDX42 FLII EEF1A2 CLUH EIF3B BPNT2 AFG3L2

Gene set: Carney complex
